# Trauma symptoms

Organism: Homo sapiens
Source: DisGeNET, all sources
Class: Sign or Symptom

Score below 0.1, mostly text-mined (8):
- NR0B1 (nuclear receptor subfamily 0 group B member 1)
- MPZ (myelin protein zero)
- PMP22 (peripheral myelin protein 22)
- POMC (proopiomelanocortin)
- SLC12A3 (solute carrier family 12 member 3)
- TAC1 (tachykinin precursor 1)
- TSC1 (TSC complex subunit 1)
- TESC (tescalcin)

UMLS: C4696948
